Organism: Bos taurus
Source: Gene Ontology annotations
Aspect: biological process
Evidence codes: IEA electronic annotation

Genes annotated directly (1):
- EGR2 (early growth response 2): involved in, IEA

GO term: positive regulation of Schwann cell differentiation
Any process that activates or increases the frequency, rate or extent of Schwann cell differentiation.
Identifier: GO:0014040
Synonyms: up regulation of Schwann cell differentiation; up-regulation of Schwann cell differentiation; upregulation of Schwann cell differentiation
Parent terms: is a regulation of Schwann cell differentiation; is a positive regulation of glial cell differentiation
Regulates: positively regulates Schwann cell differentiation
